Structure: spinal nerve
Species: Danio rerio
Database: Alliance of Genome Resources curated wild-type expression
Description: Bilaterally-paired nerve connecting each segment of the spinal cord to the limbs and organs.
Identifier: ZFA:0005662
Parent terms: is a nerve; part of peripheral nervous system
Child terms with annotated genes: ventral spinal nerve (1)
Aspect: zebrafish anatomy

Genes expressed here (2):
- gata2a (GATA binding protein 2a): (Pharyngula:Prim-15, RNA in situ) PMID:31564611
- sox10 (SRY-box transcription factor 10): (Hatching:Long-pec, RNA in situ) PMID:33439865

Further genes annotated to more specific terms (1):
kita
